Organism: Mus musculus
Source: Alliance of Genome Resources curated wild-type expression
Aspect: anatomical structure

Genes expressed here (2):
- Atp1b1 (ATPase, Na+/K+ transporting, beta 1 polypeptide): (TS23, RNA in situ) PMID:21267068
- Ctnnb1 (catenin beta 1): (TS21, immunohistochemistry) PMID:25968320

Structure: perineal body epithelium
Identifier: EMAPA:17894
Parent terms: is a hindgut epithelium; part of perineal body; part of perineal body mucosa
